Breast_Lien07_213genes
Homo sapiens, GeneSigDB

Supplementary Table 1 List of 213 probes representing 87 MCB- over-expressed genes and 121DCB-over-expressed genes as determined by Statistical Analysis of Microarrays (SAM)  analysis with a false-discovery discovery rate up to 0.01. 

Tissue: Breast
Study organism: Human
Platform: Agilent_Human1Av2
Source paper: PMID 17603561, STable11

Genes (192):
COX6C, MYO5C, RTN4RL1, PRR15L, FJX1, MANEAL, HAPLN1, SRSF12, NPDC1, MYB, MSN, PCOLCE2, NHERF1, GSTM3, PRR5-ARHGAP8, OCA2, TTC39A, EFNB1, KRT18, TEX12, GPM6B, AR, RET, SPDEF, LAMP5,
PTGER3, BMP2, CDH1, HAS2, THRSP, PLOD2, AGR3, SULT1B1, MUCL1, GOLT1B, TRPS1, PDIA2, KLHDC9, BIK, ICAM1, SLC25A4, PTX3, JCHAIN, IGF2BP2, P2RY2, SOD2, HRCT1, IL6, SCGB1D2, ELAPOR1,
HID1, PLOD1, GRHL2, CRB3, ANKH, AC109322.3, ELF4, HCAR1, CXCL8, DNALI1, NME5, COL27A1, LRRC17, CEACAM6, ZSCAN16, CTSZ, STK16, FABP5, DNAJC12, PLEKHA6, SCGB2A2, EPCAM, GNAI1, COLGALT1, SERTAD4,
CCDC125, DACH1, ESR1, C11orf52, FSIP1, CA12, P3H2, HMOX1, ZG16B, ACOT4, ZFP62, AP1M2, LARP6, REEP5, BCAT1, EVA1A, NMT2, KLHL23, FXYD3, GABRA5, PLA2G4A, ARSD, ERBB2, CYP26B1, PLAAT3,
CSPG4, AL353715.1, NT5DC2, TNFRSF11B, PLAAT2, KIF14, HYCC1, ADORA2B, IL20RA, OVOL2, TMEM25, TESMIN, FOXD1, TNFRSF12A, ANGPTL4, IGF2BP3, LRRC8C, G0S2, SCGB2A1, FBXL16, KDF1, ABCC11, SPINT2, GAL, IL1R2,
ELL3, XBP1, VIM, CALU, IFI44L, FLNA, RSPH1, EPN3, REEP6, COL9A3, HORMAD1, CLDN7, ZNF552, FOXA1, MAL2, CST6, GATA3, BPIFB1, FRZB, NIBAN2, NAT1, CREB3L4, BCL2A1, KRT19, EYA1,
DAZL, AZGP1, ATOSA, EFHD1, HRH1, DYNLRB2, ADIRF, FERMT1, TFF3, MYC, ZDHHC11, ADM, CEBPB, MB, F11R, SRD5A1, PLAGL1, CDH19, TMEM158, VAV3, TOM1L1, PRNP, SCGB1D1, FOXL2, ENPP2,
ACOX2, DHCR24, CYP4Z1, ABAT, S100B, BMAL2, PIP, TMEM125, S100A3, YBX3, MMEL1, FOXC1, AGR2, UPP1, COL9A1, TBC1D9, TPD52
